# AT4G00250 (part 2 of 4)

Organism: Arabidopsis thaliana
Source: AGRIS AtRegNet

DAP-seq targets, PMID 27203113, continued:
SUVR5, LBD26, AT2G10130, ACD11, AT4G38050, AT1G45230, AT5G38190, AT5G09840, AT1G58590, UMAMIT41, CDC20.2, PLAT3, AT3G17890, AT4G01290, AT5G15680, AT2G04290, AT1G52565, AT4G27290, RSY3, RHS8, AT1G42530, AT1G24480, AT5G28927, PLDP2, AT5G49840,
RR16, AT3G42820, AT1G62301, TBL35, AT3G44793, AT3G42763, AT1G70050, MYB72, AT1G33360, AT2G04410, AT5G17380, AT2G34290, AT5G45320, AT1G27520, AT5G30420, AT5G44894, AT4G04480, AT3G23650, EME1A, HA8, AT3G57950, AT1G75400, NRT2.3, AT5G66050, AT3G57940,
MED8, ULP1D, CPD, AT1G13230, AT3G10986, FBA5, EGL3, AT4G00520, AT3G17520, AT3G49450, AT5G17795, AT2G45610, CHLI1, AT3G05810, AT4G04426, AT4G12090, AT5G25840, AT5G64540, AT3G03000, AT2G48030, GDH2, AT5G28145, AT5G39790, AT5G62865, MYB24,
AT2G21360, AT5G60750, AT1G50380, AT4G00910, AT4G05470, AT2G13470, TAR2, TCP2, AT1G51580, KUF1, AT2G41730, AT1G77930, AT5G52990, GGT3, SNOR95, AT2G27660, AT4G09587, AT3G26539, AT1G20790, AT1G29950, AT1G33810, AT5G28916, AT1G28400, AT5G59350, MIR399a,
SMG7, AT4G03825, AT4G11340, AT5G22560, AT1G60075, AT3G26610, AT1G73580, AT3G05525, AT3G10195, AT5G67610, GPX4, AT3G31630, HCF164, AT5G59330, CLPC1, Mfl1, AT1G73066, CID5, OFP16, XBCP3, PIL6, AT1G65780, NCED4, MAF4, SBP1,
MSL2, CYP71A15, AT5G46850, AT4G11300, MTM1, PD1, AT4G12100, AT2G06820, GH9B6, AT5G04920, AT4G12000, AT1G52820, AT5G34820, AT5G53205, DCP1, AT4G02317, AT1G13605, AT2G01810, sks16, AT1G44835, AT4G04260, MIR867, GPK1, CYP96A8, AT3G42557,
AT3G43420, AT5G65620, AT2G18330, HAB1, TGA9, AT1G68490, AT3G24190, UBC19, AT5G12880, AT3G21040, AT2G39520, AT1G29850, AT5G18900, AT3G16650, CYP81D8, AT4G26555, AT5G56120, AT2G04031, SYP51, VAD1, ALY3, sks3, GAPA, GAUT10, RRTF1,
SARK, AT2G14990, AT4G32870, AT4G20310, emb2739, AT4G16880, AT2G24670, AT1G49350, MYB73, AT2G44140, AT2G13510, AT1G75650, AT1G49010, AT4G05575, OVA9, AT5G10200, CPK13, AT5G37710, AT1G49450, APRL5, AT3G28780, AT3G54500, AT5G24205, AT4G17512, AT1G47520,
AT2G26970, AT3G56580, AT1G21070, AT5G63220, SPHK2, AT3G43175, RANGAP2, AT4G15563, ckl4, AT5G51490, AT1G34240, AT4G03420, AT3G13150, AT5G49440, IBR5, AT4G22810, AT1G65820, AT3G06880, AT4G11860, AT2G20362, AT1G36350, AT4G04392, AT1G06060, AT3G50850, AT4G34270,
AT3G42656, AT3G05160, GUS3, AT5G28605, AT4G08072, FES1, AT4G04316, MIR776, CSLB03, AT5G24352, AT2G18420, AT4G29980, BEN1, AT1G69860, AT5G59385, PHO1;H1, RAN4, NET1B, AT5G09445, AT1G21780, AT2G06860, PCR2, AT2G16015, AT5G53590, AT2G13310,
AT3G45242, ENDO5, PIRL3, AT3G30867, AT5G21070, AT3G54910, UGT74E2, KNAT6, AT1G62410, AT4G20230, CIB1, AT4G15030, GLTP3, FRO1, CML30, AT5G66430, AT3G29260, VPS9A, AT1G11960, SNRK2.9, AT1G30150, UNE14, AT1G19070, NRPA2, KEA4,
BMY3, AT5G58160, AT1G52191, AT5G53770, UBC23, AT3G44070, CRK31, AT4G29890, PRA1.F1, AT1G01225, AT5G12110, AT4G08655, AT1G44760, AT1G79190, AT2G15128, AT3G32385, AT5G07980, AT5G57500, AT2G37470, FSD1, BGAL7, PSK1, FLA7, AT2G13410, AT5G23908,
AO1, AT3G25225, RBP1, AT5G13520, ARA-2, GAPC1, E2F3, ftsh9, SWEET10, TOP1ALPHA, AT2G01840, TRH1, BAP2, AT2G02430, AT2G12170, EXLB1, AT3G44705, NFD2, AT1G30814, AT5G24350, AT3G33157, AT5G66950, AT3G42886, AT5G36900, AT5G35608,
AT1G20390, AT4G07943, TUB4, AT5G61470, AT3G13140, AT2G22930, MRU1, NRPB4, AT3G04000, ELI3-1, AGL46, SBH2, PFT1, AT2G38410, AT1G22670, AGL89, AT3G44060, RP1, AT3G13061, AT5G23110, RGF6, 2-Cys Prx B, AT5G55510, SCRL16, LHCA4,
AT5G05965, AT1G43005, AN, AT5G54980, AT1G04650, ASP3, AT1G43195, AT1G23950, AT4G01350, AT2G20830, XYL4, AT1G35220, PUM19, AT4G03565, PTAC6, AT5G07800, AT3G56480, AT1G68140, ZFP4, NIP1;2, AT3G30330, TET10, AT5G26670, WTF9, PGGT-I,
AT2G07520, AT1G11670, DCL4, AT5G37478, AT5G06980, AT2G20320, AT5G65925, AT1G23350, ASB1, TGA6, AT4G17470, BHLH101, AT2G10910, AT3G47341, AT4G00420, AT3G43158, ACX3, AT1G42888, AT3G55430, AT2G43030, AT5G14110, CPISCA, AT5G28200, AT1G47650, ACT9,
AT5G07730, AT1G77800, NUDT10, AT2G12340, AT3G42174, AT5G20090, AT3G30391, QQS, AT4G26010, AT3G11395, AT1G54860, NPSN11, GPAT1, PEX12, AT4G25170, PHB2, AT4G04408, NF-YA2, AT3G47400, AT2G01220, AT5G13340, AT2G36650, AT5G54150, AT5G15660, AT3G59415,
AT2G06908, AT1G21738, AT5G09345, AT1G47930, AT2G02660, STP2, XTH12, NUC-L1, AT3G55570, AT4G20420, PAP28, AT2G34835, AT1G77260, AT2G01020, Haspin, AT4G21950, AT1G04770, AT1G35840, AT1G31300, AT2G13300, AT2G02700, AT3G18950, UGT80B1, PAP85, AT4G03115,
AT1G24967, scpl35, AT1G42960, AT1G49060, PSB29, 5PTase12, PUM4, AT3G29078, AT3G43750, AT4G11375, AT2G28426, AT1G51810, AT5G35200, AT2G19360, CYP97A3, PUX5, RPN13, AT1G68980, RPL18AA, HLS1, AT4G22580, AT1G35290, ABCB13, PAP10, AT5G10420,
AT5G41320, AT2G10030, AT5G36200, ATU2AF35A, AT4G06565, AT4G36840, MEE44, AT3G30705, AT2G21310, PMD1, AT1G41810, AT1G69450, AT5G10110, LURE1.6, AT4G05080, AT3G12260, CPL1, MYB88, ACX2, AT1G61240, MIOX4, AT2G28970, AT3G49270, PYL10, AT2G21300,
AT2G24880, AT3G58440, IAA18, TES, AT2G05801, AT5G28930, AT3G58260, AT1G76870, LBD13, AT5G04310, AT1G01760, AT5G32436, AT3G22057, AT5G64030, PTR3, AT1G17665, AT1G09890, CAM6, HAF2, MYB118, BSU1, SERAT2;1, SK41, AT3G44935, UBQ6,
UBC30, MCM4, AT2G13363, PUB25, AT4G17780, APC4, ORA47, UBP2, AUF2, AT2G44220, AT5G01210, AT1G09460, AT1G49015, AT4G00300, AT3G29776, BRG2, AT5G05657, AT3G30722, HDT4, AT1G52420, AT2G31370, AT5G25550, AT1G74470, AT3G42140, AT2G37585,
AT1G26773, AT3G09050, PEX1, AT3G58270, AT2G02160, AT4G10950, AT1G48610, AT2G21230, SUS2, AT5G58575, AT3G24518, AT2G22150, AT2G22690, AT3G29220, AT1G22110, AT5G51400, AT2G06000, AT5G28524, ATE2F2, AT5G58400, AT2G07635, YAB2, AT5G50340, ROP2, AT3G20240,
EFE, PME3, AT4G34770, AT1G75960, TSK, BLH5, AT4G04360, AT4G36120, AT5G37540, LCR35, UNE1, GGH2, AT4G18820, AT5G29053, AT5G14990, OSB1, AT1G43320, AT2G03510, LigB, AT1G51890, AT5G54830, AT1G70770, LGT9, AT2G03100, AT2G33180,
AT5G64341, ABCF1, UMAMIT11, AT2G24550, AT4G21745, AT5G22480, AT1G43660, ATG8E, TTG1, AT5G17500, BRCC36B, AT3G26890, AT5G07020, AT1G14730, TBL23, AT3G26614, AT4G23030, CSLC6, AT3G28170, BGLU21, SMC5, CIL, 4CL5, AT3G11810, AT1G59740,
AT5G06790, emb1211, AT4G01935, FLR1, AT5G14970, MUG1, AT5G40910, AT1G74440, AT1G30780, AT3G46360, AT3G01316, AT2G47320, GAPA-2, AT5G24450, AT3G06778, AT2G33250, EMB2770, AT4G14160, AT1G21080, AT3G16210, LHCB6, GC5, MEF3, ATG8H, AT3G22430,
AT5G35230, AT1G78930, EMB2756, AT1G04800, AT2G38820, MIR447a, AT5G60700, AT3G07273, MYB81, AT2G16050, AT3G42798, CDPK2, RLP22, AT4G37030, AT2G05160, AT5G60050, AVA-P2, TPLATE, AT5G10630, AGP21, PSD2, JR1, AT3G05640, AT1G11200, AT3G51000,
AT1G65585, PMS1, AT2G27430, AT5G20950, AT1G32030, AT5G30207, AT1G20910, AT2G34970, AT3G43291, AT4G31320, AT5G61240, PAB8, PEX19-2, GLL22, BGAL10, AT1G01073, SZF1, AT2G05410, AT5G61820, AT2G42100, HO4, CSLB06, AT5G60530, AT5G22044, SEC1A,
LARP1b, AT3G45110, AT1G76720, NAC102, AT3G05155, AT3G60340, AT3G26511, RAPTOR2, AT3G26920, ATE1, PYL3, AT1G42150, AT3G62950, AT1G70160, SSP4b, SCRL28, RLP21, AT3G09085, AT1G56230, AT4G04140, AT3G29788, AT5G55180, AT2G06900, AT5G28260, CLV3,
AT3G23645, AT1G03920, AT4G30880, AT3G55485, AT1G36070, AT5G39080, ASML2, AT4G30640, AT1G75510, PrfB3, PRK4, AT1G77145, AT3G13310, AT2G17050, ABIL1, PAO1, AT3G49490, AT4G07950, AT2G13450, ACA10, HB-1, AT1G35150, SEX4, AT1G80630, AT5G56560,
AT5G65207, AT3G56080, AT1G08890, sks8, AT2G05645, AT4G30490, AT3G19300, WRKY56, AT3G43726, NEDD1, AT3G23700, SUR1, AT3G17620, AT4G34320, MKP1, AT5G65570, CKX2, AT1G80950, AT1G65130, AT3G43652, AT4G07458, RBL7, AT4G11400, AT2G40270, GATL3,
AT5G22620, AT2G07600, AT1G76880, AT4G05591, AT5G20030, AT3G23760, AT3G15220, AT1G03502, AT2G27980, AT5G46720, UGT85A4, AT4G32272, AT5G17250, AT5G48605, AT4G20450, AT4G00250, ACA2, AT4G39420, XIJ, AT2G35850, AT1G70570, PRMT4A, AT2G24300, AT5G28960, AT3G61389,
AT3G09250, AT3G30716, AT4G36808, TLL1, AT5G39240, SOT18, AT4G28740, GF14 PHI, PMEI5, PAM68, RRA3, SRF7, AT1G79480, AT5G58020, NAP5, WRKY18, AT4G07945, CB5-B, AT1G05140, AT2G07730, AT1G36570, AT3G54925, AT4G20006, GLY3, AT3G30845,
AT5G54300, AT2G07704, GASA3, CYTC-1, AT5G35170, AT2G03630, AT2G03934, MEE31, AT4G19530, CLE3, APG7, AT1G74800, AT4G25210, AT3G09580, AT5G25230, AT2G16690, AT2G16380, AT5G01250, AT5G34848, MSS3, AT5G04550, AT3G33081, AT5G56440, AT1G77750, AT4G08080,
AT1G19900, AT1G04230, DOX1, AT3G05975, AT4G13120, AR781, CYP90D1, AT4G29090, AT3G46240, MSI2, MGT5, AT3G20155, TKL, YUC2, AFR, AT2G36485, AT3G09830, CAT1, UBP6, AT4G14820, MPL1, WIN1, ILR3, AT1G61542, AT1G69526,
SmD3, AT1G07660, AT4G16105, ARAC5, AT3G44716, AT2G47670, KCO2, AT3G26750, AT1G33250, AT3G48480, AT2G29280, AT1G43883, APX6, LBD25, XRN2, AT5G24735, MYB56, XT2, AT2G05500, AMT1;2, AT2G07300, AT1G26520, AT3G56760, AT5G38314, AT5G20840,
AT1G42003, LQY1, TBL12, AT5G48650, UVH3, AT2G26695, CDC45, CPL2, UVR8, AT3G60790, AT1G16560, AT3G48410, G4, AT1G62422, AT2G12407, PETE1, AT2G17787, AT5G06050, VPS26A, AT2G03900, PHO2, RPL23AB, MYB78, AT2G22900, PMAT1,
CAX5, AT5G40620, GYRB1, ANT1, VOZ2, AT5G64401, TLP18.3, AT5G50915, AMSH3, PSAT1, AT1G15480, AT3G29037, AT5G60140, AT1G50732, AT3G43583, MYB92, AT1G78450, EMB2763, AT1G53450, MTA, AT1G67590, AT4G06480, EMB2453, AT4G04145, AT2G13760,
AT1G71710, AT4G08160, LOS1, AT1G20300, AT4G08132, AT4G22020, AT5G35076, AT2G16190, AT4G18440, AT1G01670, PUB26, AT5G59945, AT2G23390, AT5G59130, ADF2, AT1G12830, AT1G63040, AT1G30790, AT4G34310, ADT4, AT2G12910, AT5G50310, AT1G62370, AT1G56130, MYB25,
AS2, AT5G50290, AT2G26790, AT1G45030, AT1G77910, GLIP7, BEE2, APG8H, AT5G47940, AT3G02650, BNQ2, AT1G26140, AT1G59800, GTR1, AT1G11380, AT1G61850, AT3G49765, LTO1, AATP1, CSY3, AT1G13195, AT1G80470, PLDGAMMA1, CKS2, AT3G43580,
ACR7, GONST4, AT2G27130, AT1G70944, AT2G06002, MHX, RWA2, EIF2, AT2G12325, AT1G14220, AT3G15358, AT3G59230, EIF4B2, AT1G71090, AT5G37442, AT1G78820, AT4G13918, EMB1006, AT2G40980, AT1G42635, AT5G49870, AT4G08096, AT1G27690, CYP705A18, TAS1C,
BBX28, RPC14, AT4G09190, PDE337, EXT-like, SEC10, AT4G22030, TOPP4, AT3G55640, DES-1-LIKE, IDL3, AT3G52050, AT1G36520, AGL31, AT2G04042, AT1G66300, AT5G57960, HMA3, AT2G29660, AT2G46140, AT5G28287, AT3G33528, AT1G26730, LDL3, AT5G19900,
PFK6, AT4G16155, AT1G33870, AT5G60710, GORK, AT4G36580, SCPL27, AT1G66440, AT5G35180, CPK34, TAP46, AT3G25990, AT3G19360, AT3G04010, AT1G61590, AT2G03660, C4H, AT5G24155, AT1G16450, AT2G14280, AT1G51120, AT5G48290, EIN2, XW6, MGL,
AT1G24938, MYA2, SRP2, AT1G71810, AT3G45270, AT5G44940, NAC3, AT3G13226, AT1G30690, CYP79A2, AT3G42690, AT3G57340, AT1G05670, AT3G33030, AT1G34500, NAS4, AT2G39560, AT1G65481, AT5G46260, AT4G06722, AT1G19396, AT1G58248, AT1G64470, AT2G34224, AT5G03900,
BIP3, AT4G33770, AT4G36268, GSTU21, AT3G62080, PAB3, AT2G06910, AT5G04810, AT3G51340, AT3G44006, AT5G27820, ELO3, AT5G59680, PRH75, AT1G05205, AT5G08650, MYB67, AT3G27883, AT4G24480, RPS18C, RGTB2, FU, AT1G07702, AT5G40060, AT5G42010,
PAO5, AT1G55615, AT1G20970, SIP3, AT4G13970, AT5G36100, AT2G36350, PRXR1, PRA7, AT1G64490, MYB30, AT5G37560, AT5G18210, AT5G66540, AT1G53100, TAF11, AT1G61150, RABH1c, AT2G26100, AT2G27160, ROC1, AT5G40450, AT1G78840, AT1G09710, ZIP8,
AT1G31900, AT1G29020, AT1G61760, AT5G53588, OXS3, AT5G44417, AT1G04778, AT2G07789, AT5G25860, AT1G67400, AT5G29560, HR1, AT3G05625, AT3G60700, AT2G44120, UBP5, AT3G28956, AT1G72010, AT1G64561, SUS1, AT1G04645, AT3G60647, AT5G03285, AT5G14080, CBR,
NOF1, AT2G15870, CRF11, PPT1, emb1417, AT4G02655, NFU1, AT5G63490, AT3G43540, AT1G76400, AGL79, AT2G14400, RSH1, AT5G14580, TI2, AT5G47590, MIR414, AT1G35830, AT4G15715, SDP1-LIKE, MLO9, AT1G42430, MEE48, AT1G05990, NAMT1,
AT1G28260, AT1G25480, AT1G63570, AT4G06525, AT2G11983, LTPG2, AT3G50040, AT5G51340, RBP31, AT4G13160, AT2G28450, AT1G34560, AT4G24550, AT1G14600, AT2G28605, AT2G23890, AT5G40690, AT5G25451, AT4G24530, AT3G22220, AT1G27752, KCO5, AT1G36660, sks14, AT1G32172,
RR1, AT4G08640, AT4G27900, ROC3, AT2G24834, MLO12, AT1G42380, AT2G06180, AT3G62060, AT3G61028, AT3G55550, AT3G57570, CRK3, AT1G52220, ABCG8, BON3, WES1, ROPGEF11, AT2G40420, AT3G46300, AT5G56800, IAA20, AT4G06483, AT1G67690, HPL1,
AT5G45220, MEE14, DEG10, AT1G28135, HSC70-1, SAMC1, AT2G14550, APL2, CYP97B3, AT5G48220, AT4G12130, AT5G17090, AT1G03220, AT1G06560, SK6, AT2G07190, SVB, RARE1, AT2G36810, F2KP, AT2G11530, AT3G29647, AT1G41750, AT2G11080, EXPA4,
AT4G35987, AT1G26410, AT5G46040, CIPK26, NEK2, AT3G43120, AT5G66675, AT5G43196, AT2G21120, AT4G12790, AT3G45740, AT3G29240, AT1G32760, AT2G09850, AT3G29615, CPK5, CYP705A24, EBS3, LPPepsilon1, AT1G43590, AT4G35530, RLP44, AT3G44805, AT5G53635, AT4G11000,
NAC046, SEC14, MMT, AT4G20840, BRU6, AT2G46220, PNG1, AT3G01810, MP, AT1G70110, AT4G31000, AT2G41640, AT3G29769, AT4G39040, AT5G14540, AT1G49980, AT1G49290, AT4G10865, RHD4, AT3G18560, EDR2, OLEO3, AT5G67550, LUP2, VRN5,
ATCHR12, AT5G66500, AT3G05390, GDU4, AT2G25500, AT1G51560, AT2G16930, AT3G02490, AT1G59725, AT2G39960, AT5G23405, NAGK, ABIL4, AT1G31130, RUG3, SUA, G6PD1, AT5G26673, AT3G24110, AT3G45510, AT3G43442, AT5G64910, AT4G02660, AT5G54790, AT5G23610,
UPL1, TBL33, AT5G26582, AT2G45670, PP2-B15, AT5G21100, AT3G26730, ABCB1, AT1G79570, AT1G29770, AT1G60360, CKB1, AT5G18320, RALFL15, UBC20, AT2G21385, AT3G10470, AT4G36700, SKIP1, AT2G13690, AT1G46336, SCPL11, AT4G06568, A/N-InvB, INV-E,
SNM1, LSD1, AT1G42450, CARAB-AK-LYS, AT3G43830, NDB1, AT5G49390, AT1G19000, SERK4, AT3G46086, LCR73, AT3G52941, AT2G46300, AT1G30180, HAM2, AT3G30836, AT5G08400, TET14, AT3G46840, AT5G35120, PAL4, AT5G49301, AT3G02645, MPK7, AT1G36690,
IDH-IV, AT5G16500, CYP71B21, AT1G35980, AT1G30890, AT5G16550, AT3G30718, AT3G30183, AT5G41612, AT2G11950, AT5G35370, AT5G07810, AT2G26340, AT5G32616, DL1C, AT3G62730, AT5G21050, AT4G14930, AT5G57580, AT4G29103, SIG4, TIFY7, AT4G07890, XIE, AT3G42900,
AT3G17540, VIM1, AT1G07750, AT3G45380, UBC28, CALS1, SR30, AT1G51530, AT5G02440, AT2G42650, AL1, AT5G37840, AT4G30130, KICP-02, NAC020, AT5G50010, AT3G45525, AT2G13490, AT3G19800, AT3G13433, AT5G17150, CKI1, LGT5, NIC3, AT1G51790,
AT3G12835, ATMND1, AT5G35555, AT1G12870, LCR50, AT2G27700, CID10, AT2G37220, AT1G09130, AT5G55290, GSTU23, AT3G29550, AT1G37050, AT1G35610, AT1G47390, AT3G44470, AT2G09820, AGL6, FKBP12, AT1G61660, HK1, DMR6, AT2G30160, DEG3, HUB2,
AT1G52620, DOGT1, NF-YC13, PARP2, STP1, AT3G60670, AT1G71200, AT5G27860, AT3G42580, SEC5A, CSLD5, AT3G59800, AT4G07896, CCOAMT, AT1G10490, AT1G04380, AT5G14460, SYN4, RNR2A, IQD26, AT1G47300, SDG29, AT1G41860, AT4G31136, FH19,
NUDT8, AT1G68580, AT3G28153, AT3G29385, ARV1, NP2, MPK4, AT4G18340, AT5G08480, AT2G27080, AT4G23530, AT5G07675, NAI2, AT1G77500, AT4G04990, FT1, AT3G15300, AT4G12810, AT3G45470, AT1G48010, AT3G49630, AT1G68568, AT5G09850, AT3G15160, AT3G30213,
AT1G02960, AT4G09630, AT3G60961, AT3G28157, AT1G21520, AT3G60210, ALE2, AT4G30993, AT1G62290, EMB1025, AT3G16851, TOE2, AT4G20220, MYBL2, AT5G57860, AT3G20380, AT5G28469, AT3G31406, AT1G69252, AT2G41380, SAHH2, GLR2.6, AT4G38120, AT3G11870, AT3G29515,
AT2G42190, AT1G30640, AT3G29080, AT2G21460, AT3G29280, CPL3, AT3G59000, ALDH11A3, BGLU40, AT1G58602, AT5G52850, AT3G30708, AT5G44306, NAC038, PP2-A12, AT4G11180, RAP2.4, AT5G17340, AT1G29060, CAT3, HB1, AT3G06520, RPT4A, AT1G03280, ACS2,
AT1G36225, AT2G06875, ABCG7, AT5G24010, AT2G15410, CRK7, PPa4, SOT16, AT2G46662, LHCB4.3, AT5G42190, CYCA1;1, AAE15, PDK, SEP4, AT2G04400, CYP51G1, AT5G22090, AT4G19191, AT1G70360, emb2004, AT5G49530, AT1G69630, AT3G12977, MC3,
CPSF100, AT5G12220, AT5G17560, EDA40, AT4G13575, AT4G04960, MIR397a, NOP56, AT3G25790, CHUP1, AT3G62930, AT4G04750, AT5G46500, AT5G38212, RABA5E, AT1G32360, AT5G35118, AT3G29120, AT2G06570, AT5G06805, CZF1, VPS15, AT2G34185, AT4G23960, AT3G13350,
AT5G35425, AT2G41550, ORP2A, AT3G15900, AT2G43850, INT2, VAG2, UBQ12, AT5G24320, AT5G46295, AT3G53560, AT2G35382, BIM3, HAT9, AT5G33415, AT5G61970, AT3G44215, AT1G27285, UBP1, AT4G24070, STM, AT1G69510, AT1G80540, AT3G06330, NERD,
PIN1, HSFB3, JMJ14, CAK4, AT1G20795, AT3G52680, AT2G44798, AT1G02740, AT5G11325, QWRF2, SHM2, AT5G16410, AT2G43220, AT3G48820, AT1G70400, AT1G48390, USP, AT3G29600, AT1G64260, AT4G05360, AT4G32475, AT4G19110, AT4G23895, TIC21, AT1G26815,
MAK10, CIPK17, NTT, AT5G15810, UBC5, AT1G37035, AT1G10590, AT3G29050, AT1G03590, MIR869, ASY3, AT5G38386, AT3G62550, PPD6, AT5G41850, AT1G41775, PAC1, AT1G13607, AT5G50130, AT1G49180, GATA15, AT5G67460, AT5G41390, AT5G39533, AT1G60480,
AT2G04900, AT5G28641, UGT85A1, AT3G04854, AT2G06165, AT1G51770, AT1G38065, AT1G51610, AT5G29624, AT1G17960, AT5G15710, AT1G24290, AT4G25180, AT2G35680, CYN, AT1G28350, NTMC2T6.2, AT3G15480, AT2G41270, AT3G62580, AT1G60670, IQD14, TGH, PPC3, AT3G23480,
XPB1, RDR1, AT1G80570, AT5G12980, AT1G43630, AT5G27845, AT2G16420, AT3G26000, AT1G74320, AT3G20610, CRK28, AT3G06600, AT1G34630, AT1G49032, AtRZ-1c, GLR2.9, TAF6B, ERL2, AT2G31850, AT5G40945, AT3G16190, RPB5C, DUF6, AT5G44080, AT4G08630,
AT2G24696, AT1G51270, AT3G15630, AT5G45180, SDG11, AT1G10000, AT2G06045, AT4G17740, RHA1B, AT3G58940, AT5G17160, AT5G57130, AT1G29160, AT4G06549, AT3G11380, AT5G06360, AT3G31420, BTI1, TGA1, HWS, OSB3, PUP6, AT2G02290, AT4G08370, AT1G32970,
bZIP, AT1G67190, HA2, Phox3, AT4G18375, AT1G54550, RCAR1, AT5G42965, AT4G05230, AT2G22620, AT3G28700, ARFA1D, WNK10, AT4G24970, AT5G27490, HXK2, AO4, SDG14, AT2G07290, AT1G60060, WRKY21, AT2G13118, LHCB2.2, AT1G67750, AT3G21960,
AT4G02425, AT5G64380, AT1G70782, AT1G63860, AT3G61100, NF-YC7, AT1G26620, AT2G15880, WRKY66, AT2G25760, ZIP7, AT3G21710, AT4G33800, AT2G18110, BKI1, GRF1, AT3G13500, AT1G67460, AT3G04750, ABO3, RH36, SUVH5, NAC025, AT2G12440, AT5G59450,
AT3G52130, GlcNAc1pUT1, AT3G42320, AT3G44370, PRE1, FER1, MEB1, AT4G11950, AT5G44585, AT5G14440, PHOS34, UBP27, AT5G34925, FAS1, CYP71B12, RLK1, AT1G37100, AT2G45700, AT5G54530, OBE2, CYS2, AT5G51105, AT5G08440, AT3G24670, AT1G14950,
AT3G19920, NF-YA8, AT1G74150, AT3G44005, AT5G33398, AT5G27967, AT1G35960, AT1G69070, AT1G61688, AT5G24600, AT3G15395, AT4G26710, AT2G07660, AT1G58643, PMSR4, AT5G49215, ARGAH2, AT2G28220, AT3G30843, LOG2, GPT1, AT1G46120, AT1G29952, HSFB4, LARP1a,
MOM, DRH1, AT1G33680, AT2G07791, AT4G07336, CER4, AT3G11830, AT4G29200, AT3G29781, TUB9, AT3G62960, MAD1, GDPD3, AT1G52100, AT1G60995, AT5G37470, AT3G04350, BBX27, CDKE;1, PCFS4, AT3G44690, AT1G69485, AT1G47940, Cand7, AT1G79080,
AT1G42470, TLP2, TBL5, NRPD1A, EDA36, VHA-A, AT2G23100, PSAE-1, AT3G13800, AT4G35150, AT5G04070, AT1G01320, AT3G42806, CPR1, VPS20.1, AT1G45234, AT2G37650, NUDT11, AT2G29930, AT4G12150, AT4G17505, AT1G62840, AT4G30400, AT5G45350, AT3G59110,
CCR1, AIL7, AT5G41960, AT5G34840, AT2G42660, PFK7, AT5G02280, AT1G11572, AT2G17930, AT2G41150, XLG3, AT3G01750, AT1G49500, ERF13, AT3G45252, AT3G44960, AT2G36540, emb2204, AT1G68270, CSLB02, AT1G57850, CRN, CA1, AT3G03880, AT2G34160,
AT3G10290, AT5G56400, MYB119, AT1G21370, AT3G62860, AT3G42780, NTMC2T5.1, AT5G62780, AT2G06770, AT5G28600, PRMT6, AAC2, AT3G27330, ARL1, AT5G58100, AT3G30570, ROXY2, AT5G19290, CPK6, AT5G32520, UGE3, AT5G20160, CCC1, AT2G36950, CYP705A25,
AT3G30230, AT2G12540, PPH, AT1G36942, AT1G24040, AT3G27095, AT1G34340, BUG22, AT4G06590, CYP704B1, AT3G49980, AT3G12930, AT3G53611, AT3G01260, ZIP5, AT1G01800, AT5G52055, SK11, AT4G08830, AT5G38780, AT5G44020, PSRP3/1, RPL4, AT4G05594, UMAMIT24,
MEMB11, AT4G07810, MEA, AT4G17280, AT2G25510, AT3G28690, AT5G55135, DOF2.4, ARO4, CMT3, AT1G54230, AT1G73940, POK2, EIF2 ALPHA, AT3G13990, AT5G10060, AT5G55800, GTA2, AT1G14250, AT5G18470, AT4G14970, AT3G06070, CRK38, AT5G50900, MYB98,
BET9, AT5G62240, AT4G34065, AT4G05523, AT4G39675, AT5G22730, AT1G60630, AT2G14590, RD21B, AT3G59210, APRR4, PUT2, AT2G23910, AT1G68185, AT1G08125, AT1G12530, AT3G18680, AT1G19290, TLP11, ALDH3I1, TBL32, AT1G80060, MYB3, RL6, AT1G50630,
FOLK, CSLA14, AT5G65370, ATR, AT2G04150, AT5G19570, AT4G06583, AT4G12334, AT5G28820, SEU, DOT3, AT2G14640, NOV, AT4G29548, AT5G17570, WAVH1, AT5G27700, CLE45, MIR413, AT2G18162, AT5G27850, AT3G02270, AT1G06265, AT3G09100, AT1G14230,
PERK12, AT3G31909, RUS1, EID1, AT4G09700, AT2G15440, AT4G00305, RFC2, AT5G53451, AAC1, AT5G58030, LBD29, LAS1, AT1G29080, AT5G04420, AT5G20740, AT5G63905, AT5G12460, CSLA02, ABCG29, SPPL2, AT3G04184, AT2G29010, AT5G08310, AT1G04555,
HAOX1, VFB2, AT4G22850, AT5G58090, AT1G72860, AT1G43230, AT1G10160, AT2G42140, AT3G51110, CPN10, AT1G59880, AT1G79090, AT1G32670, HB-7, HB40, AT4G01860, AT3G48640, AT5G15820, AT2G34510, AT3G54802, AT3G10405, AT5G02990, AT4G26880, AT2G12420, AT4G33420,
AT3G63390, AT1G36992, AT2G05270, AT1G11240, UGT71B8, SYP131, PID2, AT1G60913, VIN3, AT2G07540, AT1G19140, BBX18, APY2, AT3G45560, AT3G07510, AT2G23230, ftsh4, AT3G61755, AT1G47740, AT1G61770, GPX3, PBCP, AT4G37090, SYTB, AT2G18180,
AT2G33205, AT3G29255, AT1G62660, EMB2654, PP2-A4, UGT85A3, AT4G04730, AT2G19385, ECT7, STS, AT5G26360, AT4G11642, AT1G44960, AT1G27410, PRK6, PM-ANT, AT3G20790, AT3G17130, GSTU11, BXL1, QWRF4, AT1G24130, ENP, AT1G54240, GSL09,
ILR2, AT5G64342, ECR1, AT2G05690, AT3G53270, CID11, PIP3, GLR1.4, MLP329, AT1G05085, AT5G52540, AT3G26605, AT3G06962, AT5G10040, PP2C52, PRS, AT5G16200, AT5G05060, AT5G24740, AT5G35116, CORI3, STT3A, AT3G29725, CARB, AT1G01310,
REME1, DAW1, AT1G21835, SS3, AT5G51630, sks4, AT5G63350, RHON1, AT4G21020, AT5G65560, AT1G42852, CHY1, AT1G49650, TRN2, AT1G48540, AT4G04547, AT4G27700, AT4G00905, TOC159, AT4G14270, WDR5b, AT1G33700, EXPA15, AT5G14140, AT5G27095,
AT3G22230, AT1G52610, AT2G01970, AT1G10385, PIP2A, AT1G08580, AT1G56220, SHOC1, AT5G25320, EMB3111, FBS1, AT5G38710, PERK8, AT1G29200, AT1G11860, AT5G24915, AT3G21380, AT1G53600, SUC1, AT1G05380, CRY2, GATA1, AT5G48240, AT1G67785, AT3G06435,
SDH2-2, AT2G19960, AT4G09530, AT1G27461, TAS3b, AGL90, AT4G32265, ABCG30, AT3G43220, NPR4, AT5G06865, AT1G31270, AT5G33420, AT4G20210, AT2G25605, WRR4, AT5G41460, AT4G06489, LHCA2, AT1G75280, DER2.1, SOUL-1, AT2G14535, AT1G47360, AT4G14280,
TLP-3, AT1G28007, AT3G06640, AT1G52950, P4H13, AT5G24260, AT5G62560, GTE7, RCY1, AT3G58570, MOS1, AT2G46810, AT3G32465, AT5G43830, GA2OX2, PKS1, LAS, AT4G31470, AT5G57887, PIP2B, TBP1, AT1G24250, NUDX15, AT4G05580, AT5G54880
